complement activation, alternative pathway
Rattus norvegicus, Gene Ontology annotations

Any process involved in the activation of any of the steps of the alternative pathway of the complement cascade which allows for the direct killing of microbes and the regulation of other immune processes.

Identifier: GO:0006957
Synonyms: complement cascade, alternative pathway
Parent terms: is a complement activation; is a innate immune response
Aspect: biological process
Evidence codes: IDA direct assay; IEA electronic annotation; ISO sequence orthology; ISS sequence or structural similarity

Genes annotated directly (9):
- C2 (complement C2): acts upstream of or within, ISO | involved in, ISO
- C3 (complement C3): involved in, ISS; ISO
- C5 (complement C5): involved in, ISS; ISO
- Cfb (complement factor B): acts upstream of or within, ISO | involved in, ISO
- Cfd (complement factor D): acts upstream of or within, ISO | involved in, IDA PMID:1953671; ISO
- Cfh (complement factor H): acts upstream of or within, ISO | acts upstream of or within negative effect, ISO | involved in, IEA
- Cfp (complement factor properdin): involved in, ISO
- Cr2 (complement C3d receptor 2): acts upstream of or within negative effect, ISO | involved in, ISO
- Masp1 (MBL associated serine protease 1): involved in, ISO
